Organism: Homo sapiens
Source: Harmonizome dataset GO Biological Process Annotations 2015
Set type: biological process

Genes (56):
- AR (androgen receptor)
- BMP4 (bone morphogenetic protein 4)
- BMP7 (bone morphogenetic protein 7)
- ESR1 (estrogen receptor 1)
- ESR2 (estrogen receptor 2)
- ESRRA (estrogen related receptor alpha)
- ESRRB (estrogen related receptor beta)
- ESRRG (estrogen related receptor gamma)
- GPER1 (G protein-coupled estrogen receptor 1)
- HNF4A (hepatocyte nuclear factor 4 alpha)
- HNF4G (hepatocyte nuclear factor 4 gamma)
- LEF1 (lymphoid enhancer binding factor 1)
- NKX3-1 (NK3 homeobox 1)
- NR0B1 (nuclear receptor subfamily 0 group B member 1)
- NR0B2 (nuclear receptor subfamily 0 group B member 2)
- NR1D1 (nuclear receptor subfamily 1 group D member 1)
- NR1D2 (nuclear receptor subfamily 1 group D member 2)
- NR1H2 (nuclear receptor subfamily 1 group H member 2)
- NR1H3 (nuclear receptor subfamily 1 group H member 3)
- NR1H4 (nuclear receptor subfamily 1 group H member 4)
- NR1I2 (nuclear receptor subfamily 1 group I member 2)
- NR1I3 (nuclear receptor subfamily 1 group I member 3)
- NR2C1 (nuclear receptor subfamily 2 group C member 1)
- NR2C2 (nuclear receptor subfamily 2 group C member 2)
- NR2E1 (nuclear receptor subfamily 2 group E member 1)
- NR2E3 (nuclear receptor subfamily 2 group E member 3)
- NR2F1 (nuclear receptor subfamily 2 group F member 1)
- NR2F2 (nuclear receptor subfamily 2 group F member 2)
- NR2F6 (nuclear receptor subfamily 2 group F member 6)
- NR3C1 (nuclear receptor subfamily 3 group C member 1)
- NR3C2 (nuclear receptor subfamily 3 group C member 2)
- NR4A1 (nuclear receptor subfamily 4 group A member 1)
- NR4A2 (nuclear receptor subfamily 4 group A member 2)
- NR4A3 (nuclear receptor subfamily 4 group A member 3)
- NR5A1 (nuclear receptor subfamily 5 group A member 1)
- NR5A2 (nuclear receptor subfamily 5 group A member 2)
- NR6A1 (nuclear receptor subfamily 6 group A member 1)
- OR51E2 (olfactory receptor family 51 subfamily E member 2)
- PAQR7 (progestin and adipoQ receptor family member 7)
- PAQR8 (progestin and adipoQ receptor family member 8)
- PGR (progesterone receptor)
- PGRMC2 (progesterone receptor membrane component 2)
- PPARA (peroxisome proliferator activated receptor alpha)
- PPARD (peroxisome proliferator activated receptor delta)
- PPARG (peroxisome proliferator activated receptor gamma)
- RARA (retinoic acid receptor alpha)
- RARB (retinoic acid receptor beta)
- RARG (retinoic acid receptor gamma)
- RORA (RAR related orphan receptor A)
- RORC (RAR related orphan receptor C)
- RXRA (retinoid X receptor alpha)
- RXRB (retinoid X receptor beta)
- RXRG (retinoid X receptor gamma)
- THRA (thyroid hormone receptor alpha)
- THRB (thyroid hormone receptor beta)
- VDR (vitamin D receptor)

Gene set: steroid hormone mediated signaling pathway
A series of molecular signals mediated by a steroid hormone binding to a receptor. (Gene Ontology, GO_0043401)
Link: http://amigo.geneontology.org/amigo/term/GO:0043401
